Organism: Danio rerio
Source: ZFIN single-gene phenotypes, by affected structure or process
Aspect: zebrafish anatomy

Genes whose perturbation gives this phenotype (1):
- fgf20a (fibroblast growth factor 20a): (malformed) fgf20a<zp3/zp3> (AB) ZDB-PUB-140102-8

Phenotype: preopercular sensory canal
Sensory canal associated with the preopercle bone. It lies in close proximity with the otic and post-otic sensory canals at their union, and anteroventrally with the mandibular sensory canal. The preopercular sensory canal is bilaterally paired.
Identifier: ZFA:0005448
Parent terms: is a sensory canal; part of preoperculo-mandibular sensory canal
